negative regulation of uterine smooth muscle contraction
Rattus norvegicus, Gene Ontology annotations

Any process that decreases the frequency, rate or extent of uterine smooth muscle contraction.

Identifier: GO:0070473
Synonyms: down regulation of uterine smooth muscle contraction; down-regulation of uterine smooth muscle contraction; downregulation of uterine smooth muscle contraction; negative regulation of myometrial contraction; negative regulation of myometrial smooth muscle contraction; negative regulation of myometrium contraction
Parent terms: is a negative regulation of smooth muscle contraction; is a regulation of uterine smooth muscle contraction
Regulates: negatively regulates uterine smooth muscle contraction
Aspect: biological process
Evidence codes: IMP mutant phenotype

Genes annotated directly (2):
- Adra2a (adrenoceptor alpha 2A): involved in, IMP PMID:17664026
- Adra2c (adrenoceptor alpha 2C): involved in, IMP PMID:17664026
